C11ORF73-related autosomal recessive hypomyelinating leukodystrophy
Homo sapiens, Orphanet rare diseases and associated genes

A rare leukodystrophy characterized by infantile onset of lower limb spasticity and severe developmental delay associated with delayed myelination and periventricular white matter abnormalities. Other reported signs and symptoms include microcephaly, optic atrophy, nystagmus, ataxia, or seizures.

Identifier: ORPHA:495844
Parent terms: is a Leukodystrophy; is a Syndromic hereditary optic neuropathy

Associated genes (1):
- HIKESHI (heat shock protein nuclear import factor hikeshi): disease-causing germline mutation(s), PMID:26545878 PMID:28000699
